Transcription factor: TIGD5 (tigger transposable element derived 5)
Species: Homo sapiens
Database: ChEA3 tissue library, other lower GI
Content: genes co-expressed with the factor in samples of this tissue

Co-expressed genes (300):
RABAC1, ARF5, FAM89B, UBXN6, MAP1LC3A, GPS1, AURKAIP1, EIF3G, METTL26, MLST8, PLOD3, FAU, NDUFB7, SH3BGRL3, CCS, TMEM219, SSR4, MICOS13, YIF1A, SCAND1, PSMA7, NDUFA13, CHID1, DYNLL1, RELA,
NDUFA6, NDUFS6, NDUFB2, TIMM13, MAP1S, RPS26, FIS1, PIN1, UQCC3, RPS19BP1, B3GALT6, ELOB, NDUFAF3, LSM10, DPM3, RPS15, DRAP1, MRPL55, PNKD, TIMM44, COX8A, CISD3, RNASEH2C, ADRM1, TRAPPC1,
TMEM208, FKBP2, HCFC1R1, IDH3G, ATOX1, NAA10, BCKDK, MRPS21, RNASEK, UQCR11, MRPS12, TXN2, SART1, BAD, NTMT1, MRPL20, NOSIP, POLR2L, PSME1, TOMM7, PHPT1, TIMM8B, NDUFB8, COPE, AP2S1,
GPANK1, OTUB1, C12orf57, S100A13, CCDC124, ATP6V1F, NDUFA11, TBCB, RNF181, SELENOW, ZNF593, TBL3, PMF1, COX4I1, SELENOH, MZT2B, SSU72, ANAPC11, RBX1, ARL2, SGTA, ERCC1, PSMC3, TOMM6, SF3B5,
BLOC1S1, CTDNEP1, NHP2, UBXN1, ISOC2, TIMM17B, MCRIP1, MPG, RPS28, APRT, CLPP, TMEM223, ZNHIT1, NDUFB9, LAMTOR1, LAMTOR2, ATP5MF, REX1BD, CUTA, SNRPD2, TMEM205, YIPF2, RPP21, NDUFS3, PMVK,
STUB1, COX5B, ROMO1, UBL7, COPS9, COX7A2, JOSD2, MRPL28, CCDC85B, NDUFS7, NDUFB11, MRPL24, RPL36, FAM32A, BANF1, PAM16, MRPL54, NEDD8, PQBP1, ZMAT5, CENPB, NDUFB10, YIPF3, SLC66A2, TECR,
PSMB3, COX6A1, RHOC, STOML1, WDR83OS, SAP30BP, SF3B4, FIBP, VPS28, MRPL27, RPL37, TMEM11, PTDSS2, TSSC4, SERF2, DGUOK, ATP5MJ, POLR2F, TRMT112, SDHAF2, KRTCAP2, COX6C, RPS21, UQCC2, TEX264,
POLR2E, POLD4, CCDC107, MRPL34, RRAS, COPS6, BTF3, PSMD9, H2AJ, PSMB7, STOML2, UBA52, MCRS1, DBI, LRFN4, COXFA4, CXXC5, PSMB6, CIAO2B, NDUFA2, RPL36AL, FLYWCH2, MRPL53, MRPS24, GPAA1,
A1BG, NDUFA12, SCO2, S100A16, PUF60, AKT1S1, RPS13, PSMB10, CREB3, MRPL40, PPP1R14B, SNRPD3, LSM7, MRPL21, GSTP1, CSNK2B, DNTTIP1, RNH1, LAMTOR4, PFDN5, USE1, MRPS11, NME3, SSBP4, RPS29,
NELFE, SNU13, RABGGTA, VKORC1, MAP2K7, TADA3, MED19, DDT, NDUFS5, RBM42, EIF3K, RPL29, TMEM179B, IFITM3, EDF1, RPS12, PSMB5, CARD19, DPM2, PPP1CA, TMSB4XP4, NAGLU, PARK7, PRDX5, MRPL51,
NAA38, SIL1, C11orf98, NDUFS8, CHMP2A, SIRT6, COX7C, ABCB8, MTX1, CLTA, DPP7, DDA1, UXT, PET100, COX6B1, RPL10, RNF7, CTC-487M23.8, USP11, GET3, GPX4, SNRPD1, SPAG7, RPL18, PGLS,
RHBDD3, SPCS1, NDUFAF2, UBL5, DDRGK1, PDCD5, EMD, NDUFB4, PDRG1, SNRPB2, RPS15A, MRPL52, MVB12A, TRAPPC2L, UQCR10, NAXE, PSMD8, SSR2, LMF2, MED16, DNAJC4, COX14, ATP5MC1, PALM, SIVA1
